Set: MLX
Species: Homo sapiens
Database: Harmonizome dataset Pathway Commons Protein-Protein Interactions
Description: MLX, MAX dimerization protein. The product of this gene belongs to the family of basic helix-loop-helix leucine zipper (bHLH-Zip) transcription factors. These factors form heterodimers with Mad proteins and play a role in proliferation, determination and differentiation. This gene product may act to diversify Mad family function by its restricted association with a subset of the Mad family of transcriptional repressors, namely, Mad1 and Mad4. Alternatively spliced transcript variants encoding different isoforms have been identified for this gene. [provided by RefSeq, Jul 2008] (NCBI Entrez Gene Database, 6945)
Link: http://www.ncbi.nlm.nih.gov/gene/6945
Set type: interacting protein
Association: protein-protein associations from low-throughput or high-throughput protein-protein interaction data
Measurement: association by data aggregation

Genes (16):
- CCT6A (chaperonin containing TCP1 subunit 6A)
- SAP30BP (SAP30 binding protein)
- MLXIP (MLX interacting protein)
- GABARAPL2 (GABA type A receptor associated protein like 2)
- MAD1L1 (mitotic arrest deficient 1 like 1)
- MXD4 (MAX dimerization protein 4)
- MLXIPL (MLX interacting protein like)
- MXD1 (MAX dimerization protein 1)
- APP (amyloid beta precursor protein)
- SUMO1 (small ubiquitin like modifier 1)
- ID3 (inhibitor of DNA binding 3)
- NRF1 (nuclear respiratory factor 1)
- MNT (MAX network transcriptional repressor)
- UBC (ubiquitin C)
- MYC (MYC proto-oncogene, bHLH transcription factor)
- MAX (MYC associated transcriptional regulator X)
